# GATA3 (GATA binding protein 3)

Organism: Homo sapiens
Source: ChEA3 tissue library, all tissues
Content: genes co-expressed with the factor in samples of this tissue

Co-expressed genes (300):
BCAS3, KRT8, STARD10, TRIM37, ESRP2, NCOA3, EPN3, ZBTB42, HOXC13, SPDEF, ESR1, HSPB1, ALDH3B2, KRT18, XBP1, NHERF1, SMARCD2, FOXA1, PSMD6, ZNF217, HID1, TBC1D9, RPS6KB1, GRHL2, AKT1,
CLDN3, CDH1, SACK1H, SULF2, IQANK1, MLPH, SSH3, USP32, IGSF3, CACNG4, CYB561, NHSL3, IRX5, CSDE1, RBBP8NL, GSE1, N4BP3, SH3GLB2, BCL9L, KRT80, G6PD, TBX2, CLDN4, TFF1, ANXA9,
GREB1, RP11-40A7.2, EEF1A2, SPTSSB, PREX1, TMEM132A, APPBP2, LDOC1, RAB1B, PPDPF, IRX3, KRT19, SLC39A6, MYO5C, JUP, BCAM, SLC2A4RG, CORO1B, SLC9A2, PPM1D, NHERF2, GFRA1, EFHD1, SYTL2, THEM6,
ERBB3, GNB2, LLGL2, PROM2, RHPN1, MSX2, CENPB, HOXC11, NPEPL1, PRMT6, AP1M2, TMEM64, PIEZO1, TRIM33, CERS2, CDC42BPG, BMP7, RTN4RL1, ADRA2C, RAB25, ARRDC1, CELSR2, EPHB4, LRATD2, HEATR6,
PRSS22, CREB3L4, CPT1A, PTPA, PRLR, RGL2, HIPK1, TTC39A, PAK2, FKBP4, SAPCD2, APH1A, SEMA4C, SPINT1, RHOXF1P3, LMX1B, BRIP1, H2AJ, RHOD, CLTC, EEIG1, MCCC2, CACNA1H, DOK7, GJD3,
EMP2, SEC16A, RHBDF1, DDR1, SF3B4, BICDL2, SCUBE2, ST14, CANT1, INPPL1, TRPS1, NPDC1, VPS37C, CAMSAP3, GRINA, GIPC1, NRAS, ARF3, P2RX2, AP1S1, SULT2B1, DVL3, ULK1, TFAP2C, RARG,
MUC1, YBX2, NUMA1, SEMA3F, ATP6AP1, CEP170B, RXRA, SYT12, ARHGAP8, MBTPS1, STC2, GALNT6, RHOB, CLDN9, HMG20B, DCPH1, SCRIB, ANKRD52, PRSS8, PLEKHF2, PLCG1, FOXI1, TNRC18, ELMO3, RMND5B,
TMPRSS13, NELFCD, SLC5A6, PCNX3, IRS1, ZNF703, ZNF687, WWC3, ABCC5, NECTIN2, BAMBI, TJP3, MYL12B, SLC9A1, LSR, MAZ, CYP4F23P, ENSA, DEGS2, IL20, KREMEN2, CYP1A1, SIDT1, AC234582.2, LURAP1L,
RARA, TMEM184A, SLC29A2, ERGIC1, DLX3, KIF12, TAF1C, ABHD11, SOX13, ARFGAP1, FBP1, ENTPD2, DBNDD1, VANGL1, SOWAHB, PLXNA3, JPT2, CNOT12, AC017035.2, NACC1, SYNGR2, PIK3R2, TNRC18P1, CRABP2, CASKIN2,
P2RY2, PWWP2B, PIAS3, ZNF768, TRAF7, LYPD3, TBC1D9B, SREBF1, GRHL3, EPS8L1, ANKRD30A, TSEN54, INTS1, PCDHB8, DNAJC22, MIR1199, PLXNB2, DNPEP, SLC38A1, NBPF4, PIP, PPP1R16A, ACTG1P14, AC099535.4, TACSTD2,
SPINT2, ADCY6, RAB3D, TSKU, CRIP2, CNNM4, AKT1S1, PGR, PDGFB, CBX4, TSPAN15, EEF1D, NME2, NPY1R, BRF1, TPD52L1, ASCL2, NOC2LP1, RAB5B, CELSR1, ZNF664, THOC7, HNRNPUL1, SEMA3C, SLC25A29,
SLC44A2, CGN, KCTD3, DCLRE1B, ARHGAP35, ADAM15, PKP3, FIBCD1, SLC7A2, ELF5, HSPB8, FBRS, ADIPOR2, RAI1, FOXP4, HDGF, PTMS, SLC35H1, ITPK1, UBE2Z, GNAS, ABCA12, TPSP2, GID8, MTA1
